Disease: Motor Neuron Disease
Species: Homo sapiens
Database: DisGeNET, curated associations
UMLS: C0085084
Class: Disease or Syndrome

Associated genes (4):
- SOD1 (superoxide dismutase 1): score 0.70; CTD; 1 papers
- PNPLA6 (patatin like domain 6, lysophospholipase): score 0.34; CTD; 2 papers
- PRDX3 (peroxiredoxin 3): score 0.31; CTD; 1 papers
- VIM (vimentin): score 0.30; CTD; 1 papers
